GO term: histone isonicotinyltransferase activity
Species: Macaca mulatta
Database: Gene Ontology annotations
Description: Catalysis of the reaction: isonicotinyl-CoA + histone = coA + N(6)-isonicotinyl-histone.
Identifier: GO:0140230
Parent terms: is a histone modifying activity
Aspect: molecular function
Evidence codes: IEA electronic annotation

Genes annotated directly (1):
- EP300 (E1A binding protein p300): enables, IEA
